increased cellular L-ergothioneine level during vegetative growth
Schizosaccharomyces pombe, PomBase single-locus phenotype annotations

A cell phenotype observed in the vegetative growth phase of the life cycle in which the amount of L-ergothioneine measured in a cell is higher than normal.

Identifier: FYPO:0003516
Synonyms: increased L-ergothioneine level during vegetative growth
Parent terms: is a increased level of substance in cell during vegetative growth

Genes whose perturbation gives this phenotype (3):
- cwh43 (glycosylceramide biosynthesis protein): cwh43-G753R (amino_acid_mutation, Not assayed or wild type, Other) PMID:30072439
- egt1 (ergothioneine biosynthesis protein Egt1): egt1+ (wild_type, Overexpression, Substance quantification) PMID:24828577
- loz1 (zf-C2H2 type transcription factor): loz1delta (deletion, Other) PMID:28667014
